Pustular psoriasis
Homo sapiens, Enrichr library DisGeNET

Set type: genes associated with a disease
Resource: https://www.disgenet.org

Genes (9):
- AP1S3 (adaptor related protein complex 1 subunit sigma 3)
- CARD14 (caspase recruitment domain family member 14)
- IL17A (interleukin 17A)
- IL1A (interleukin 1 alpha)
- IL1B (interleukin 1 beta)
- IL23A (interleukin 23 subunit alpha)
- NOD2 (nucleotide binding oligomerization domain containing 2)
- PI3 (peptidase inhibitor 3)
- TLR3 (toll like receptor 3)
